Organism: Bos taurus
Source: Gene Ontology annotations
Aspect: biological process
Evidence codes: IBA biological aspect of ancestor; IEA electronic annotation

Genes annotated directly (4):
- RPUSD1 (RNA pseudouridine synthase domain containing 1): involved in, IBA
- RPUSD3 (RNA pseudouridine synthase D3): involved in, IBA
- RPUSD4 (RNA pseudouridine synthase D4): involved in, IBA
- TSR3 (TSR3 ribosome maturation factor): involved in, IEA

GO term: enzyme-directed rRNA pseudouridine synthesis
The intramolecular conversion of uridine to pseudouridine during ribosome biogenesis where the enzyme specifies the site that becomes pseudouridylated without using a guide RNA.
Identifier: GO:0000455
Parent terms: is a rRNA pseudouridine synthesis
